# pyruvate import into mitochondria

Organism: Dictyostelium discoideum
Source: Gene Ontology annotations
Aspect: biological process
Evidence codes: IBA biological aspect of ancestor; IEA electronic annotation

The process in which pyruvate is transported from the cytosol into the mitochondrial matrix.

Genes annotated directly (2):
- DDB_G0268478 (UPF0041 family protein): involved in, IEA; IBA
- DDB_G0267508 (UPF0041 family protein): involved in, IEA; IBA

Identifier: GO:0006850
Parent terms: is a import into the mitochondrion; is a pyruvate transmembrane transport
